Organism: Homo sapiens
Source: Harmonizome dataset TISSUES Text-mining Tissue Protein Expression Evidence Scores
Set type: tissue
Association: protein-tissue associations from automated text-mining of biomedical literature
Measurement: association by text-mining

Genes (111):
- GUSB (glucuronidase beta)
- HARS2 (histidyl-tRNA synthetase 2, mitochondrial)
- ANAPC4 (anaphase promoting complex subunit 4)
- CDC26 (cell division cycle 26)
- ANAPC13 (anaphase promoting complex subunit 13)
- RPL23 (ribosomal protein L23)
- SRA1 (steroid receptor RNA activator 1)
- AGPS (alkylglycerone phosphate synthase)
- SLC6A16 (solute carrier family 6 member 16)
- SLC37A1 (solute carrier family 37 member 1)
- RGL2 (ral guanine nucleotide dissociation stimulator like 2)
- SLC6A9 (solute carrier family 6 member 9)
- COASY (Coenzyme A synthase)
- NSMCE2 (NSE2 SUMO ligase component of SMC5/6 complex)
- SLC6A5 (solute carrier family 6 member 5)
- CLMP (CXADR like cell adhesion molecule)
- SLC6A18 (solute carrier family 6 member 18)
- SLC6A17 (solute carrier family 6 member 17)
- SLC6A12 (solute carrier family 6 member 12)
- SLC6A13 (solute carrier family 6 member 13)
- ABI3 (ABI family member 3)
- NCKAP1 (NCK associated protein 1)
- RAB28 (RAB28, member RAS oncogene family)
- PABPC1 (poly(A) binding protein cytoplasmic 1)
- SLC6A14 (solute carrier family 6 member 14)
- CHPT1 (choline phosphotransferase 1)
- SLK (STE20 like kinase)
- PPA1 (inorganic pyrophosphatase 1)
- LPCAT1 (lysophosphatidylcholine acyltransferase 1)
- MBOAT2 (membrane bound glycerophospholipid O-acyltransferase 2)
- PIKFYVE (phosphoinositide kinase, FYVE-type zinc finger containing)
- UBE2L3 (ubiquitin conjugating enzyme E2 L3)
- MT2A (metallothionein 2A)
- U2AF2 (U2 small nuclear RNA auxiliary factor 2)
- NLRX1 (NLR family member X1)
- SLC6A20 (solute carrier family 6 member 20)
- LPCAT2 (lysophosphatidylcholine acyltransferase 2)
- CEPT1 (choline/ethanolamine phosphotransferase 1)
- SLC6A15 (solute carrier family 6 member 15)
- PLAGL2 (PLAG1 like zinc finger 2)
- SMARCC1 (SWI/SNF related BAF chromatin remodeling complex subunit C1)
- GGCT (gamma-glutamylcyclotransferase)
- SLC6A11 (solute carrier family 6 member 11)
- EMG1 (EMG1 N1-specific pseudouridine methyltransferase)
- CLCN6 (Cl-/H+ antiporter 6)
- SLC6A8 (solute carrier family 6 member 8)
- SNAP91 (synaptosome associated protein 91)
- GZMK (granzyme K)
- NPEPPS (aminopeptidase puromycin sensitive)
- TMPRSS11D (transmembrane serine protease 11D)
- SLC6A19 (solute carrier family 6 member 19)
- ADK (adenosine kinase)
- PLA2G2D (phospholipase A2 group IID)
- CASD1 (CAS1 domain sialic acid O acetyltransferase 1)
- FEV (FEV transcription factor, ETS family member)
- AMER1 (APC membrane recruitment protein 1)
- KLHL2 (kelch like family member 2)
- TRIM25 (tripartite motif containing 25)
- LIM2 (lens intrinsic membrane protein 2)
- SELENBP1 (selenium binding protein 1)
- REEP5 (receptor accessory protein 5)
- LSS (lanosterol synthase)
- MCAT (malonyl-CoA-acyl carrier protein transacylase)
- FSCN1 (fascin actin-bundling protein 1)
- MNX1 (motor neuron and pancreas homeobox 1)
- WNT10A (Wnt family member 10A)
- DSE (dermatan sulfate epimerase)
- SLC6A6 (solute carrier family 6 member 6)
- TFAP2A (transcription factor AP-2 alpha)
- SLC6A3 (solute carrier family 6 member 3)
- GGT2P (gamma-glutamyltransferase 2, pseudogene)
- RUNX1T1 (RUNX1 partner transcriptional co-repressor 1)
- ENGASE (endo-beta-N-acetylglucosaminidase)
- DVL1 (dishevelled segment polarity protein 1)
- MDH1 (malate dehydrogenase 1)
- AHCY (adenosylhomocysteinase)
- DGAT1 (diacylglycerol O-acyltransferase 1)
- NMT1 (N-myristoyltransferase 1)
- CSTB (cystatin B)
- KIR2DL3 (killer cell immunoglobulin like receptor, two Ig domains and long cytoplasmic tail 3)
- YME1L1 (YME1 like 1 ATPase)
- SRI (sorcin)
- AXIN2 (axin 2)
- BCKDHA (branched chain keto acid dehydrogenase E1 subunit alpha)
- GOLPH3 (golgi phosphoprotein 3)
- UBE2S (ubiquitin conjugating enzyme E2 S)
- KIR2DL1 (killer cell immunoglobulin like receptor, two Ig domains and long cytoplasmic tail 1)
- FES (FES proto-oncogene, tyrosine kinase)
- NPC1 (NPC intracellular cholesterol transporter 1)
- INA (internexin neuronal intermediate filament protein alpha)
- NDUFAB1 (NADH:ubiquinone oxidoreductase subunit AB1)
- CYCS (cytochrome c, somatic)
- DECR1 (2,4-dienoyl-CoA reductase 1)
- SUCLG2 (succinate-CoA ligase GDP-forming subunit beta)
- SLC6A2 (solute carrier family 6 member 2)
- MAPK1 (mitogen-activated protein kinase 1)
- ACO2 (aconitase 2)
- SERPINB6 (serpin family B member 6)
- SLC6A7 (solute carrier family 6 member 7)
- GGT1 (gamma-glutamyltransferase 1)
- HBG2 (hemoglobin subunit gamma 2)
- PLA2G2A (phospholipase A2 group IIA)
- GNAS (GNAS complex locus)
- ISL1 (ISL LIM homeobox 1)
- SLC6A1 (solute carrier family 6 member 1)
- FBLL1 (fibrillarin like rRNA 2'-O-methyltransferase 1)
- RAD51 (RAD51 recombinase)
- LCAT (lecithin-cholesterol acyltransferase)
- ASRGL1 (asparaginase and isoaspartyl peptidase 1)
- PLEK (pleckstrin)
- GLS (glutaminase)

Gene set: silique
A narrow elongated two-valved usually many-seeded capsule that is characteristic of the mustard family, opens by sutures at either margin, and has two parietal placentas. (BRENDA Tissue and Enzyme Source Ontology, BTO_0001249)
